Organism: Homo sapiens
Source: Harmonizome dataset GO Biological Process Annotations
Set type: biological process
Association: gene-biological process associations from curated gene annotations
Measurement: association by literature curation

Genes (1212):
DYRK1B, KDM3A, IGF1, MYRF, FHL2, NEUROD1, RFXAP, GNL3, GATA2, RFXANK, PAX2, FOXA1, IRF2BPL, SLC40A1, ZMIZ2, HSF2, NR3C1, NFAT5, SETD3, ELL, GABPA, HMGN1, APBB1, IL5, TASP1,
SPAG8, ZNF462, TCF4, FGFR2, MEF2A, BRCA1, SENP1, TERT, MAP3K2, SMO, RIGI, TBX1, IKZF4, RIPK1, FOXC1, OTX1, STAT3, PHB1, ZNF750, ZMIZ1, TAF15, TNIP2, FOXA2, MESP2, KDM8,
SS18L1, VHL, PPP1R12A, FZD8, HOXB4, PPP3CA, TFE3, PF4, ATF3, MDK, KDM7A, HDAC3, GDNF, CXXC1, MYF6, EGR1, TRERF1, HOXB1, TRIM16, CCNE1, AFF1, NR2F1, ZNF148, BCL10, GRIN1,
HNRNPD, ACVRL1, MORF4L2, EYA1, ICE2, DDIT3, NFATC4, TNFRSF1A, ALX4, ZFPM2, EVX1, EPC1, ERCC2, CEBPE, TP53, ZNF287, EN2, SP3, STAT1, MESP1, FOXO4, IRF5, PPARD, GTF2H1, YAP1,
BMP2, IL10, NCOA3, RET, CDON, PAX7, SOX12, KMT2B, PRMT2, PSRC1, ONECUT3, MYDGF, CHURC1-FNTB, ING2, ASCL1, WNT1, FOXK2, PAX8, TRIAP1, CHP2, RBMX, SMARCB1, HSF4, HOXD13, TRIP4,
CLOCK, ETV6, ARID4B, EN1, GPBP1, ILF3, MICAL2, BMP5, RBM15, CD3D, NFKB1, MLLT11, ATF5, SMARCAD1, ATF2, NFATC2IP, SFRP2, KDM5A, PLSCR1, ASF1A, IKZF2, FZD5, RAN, CYTL1, NR2E1,
MAMSTR, POU3F2, RRN3, POU5F1, SMAD1, CRTC3, WNT5A, FGF23, MED24, TADA3, MEF2C, PPP3R1, JUP, SKI, CTCF, SMARCC2, ERCC3, FZD1, CREB3L1, INPP5K, HOXC13, MEOX2, SIX2, SP1, SKIC8,
HNRNPK, CDX4, HIPK2, SMARCA2, USP16, SERPINE1, IHH, PKD1, MED4, AGT, MED12L, BAMBI, IL26, MAFA, ITGB1BP1, AXIN1, OSR2, PARP1, MEOX1, SUPT6H, PHOX2B, ARID3A, MEN1, PRKD1, PCID2,
ROR2, KLF12, MAGED1, THRAP3, PSMC5, AHR, NCOA1, IRAK1, NFATC2, HHEX, ACVR1, SSBP3, PITX2, CAPRIN2, SOX6, MRPL12, MYF5, PLAG1, TCF3, ZNF281, HOXA1, RARB, ICE1, SETSIP, BMAL1,
MBTPS2, SMAD3, TFDP2, CDX1, HNF1B, CD80, CD28, NSD1, INSIG1, TGFB1, NKX2-1, DRD2, HRAS, POU3F1, FOXE1, CD86, MECP2, ZNF384, TAF7, TNKS, PFN1, LHX1, REL, EDN1, HIVEP3,
ZNF268, DDX17, WNT3A, SIRT1, NOD2, AHI1, CRTC1, SPI1, TCEA1, CSRNP3, IL31RA, MAPK7, PGR, FGF2, ELF3, TBX3, F2R, MCF2L, ARID3C, RELB, HMGB2, PAX6, CAVIN4, KLF7, ARID1B,
RPS6KA5, NUFIP1, TLR9, TFAP2C, ADRB2, NFIA, SMYD3, EDF1, GAL, ELL3, IL11, HOXD9, ATXN7L3, ZIC1, USF2, CEBPB, CDC73, SATB2, CTR9, ESRRG, AKNA, DMRT1, MC1R, RUNX1, RPS27A,
NOBOX, FGF4, FUBP3, UHRF1, IL1A, GATA3, TBX21, TEAD3, PIAS1, NOL11, DBP, ATF6B, NEUROG1, NCOA7, NFIX, E2F5, NCOA4, MCIDAS, SUPT4H1, PROX1, SLC9A1, LPIN3, KLF6, NR1H2, PTH,
CUX1, CD40, SQSTM1, XRCC6, DRD3, AATF, KAT6B, BRPF1, FOXH1, NANOG, PARK7, ZBED3, MAML2, HOXA10, IKZF1, MSTN, IKBKB, DDX5, APOBEC1, BCL11B, ID4, GSK3B, CREBL2, CRX, RORC,
HDAC5, RHOQ, TAF1L, IRF7, MKX, ABLIM3, MYB, TGFB3, MYOG, UBB, ELF5, RNASEL, ZBTB38, ELF4, RNF14, CITED4, EIF2AK3, NR1H4, TAF8, WT1, MRTFA, ZNF496, TP53INP2, BCLAF1, PCBD2,
TBL1X, HES1, CEBPG, IL23A, NR4A1, RNF20, FOXI1, RASL11A, SOX9, CCNH, NFYC, FOXJ2, MRTFB, DNM2, SIX4, RARA, ZP3, SKAP1, MTF1, PHF8, SREBF1, NAT14, SMAD4, SHOX2, FOXC2,
TRIM28, MUC1, RNF6, ZBTB17, CREB3L3, NR1I2, MAPK9, RELA, GRHL2, MDFIC, GRHL1, RFX4, DCAF6, NKX2-3, FOXA3, PAXBP1, EGFR, DHX36, NPAS2, PSEN1, HOXA13, OSR1, H2AZ1, ABLIM1, PPARGC1A,
ATOH1, CTNNB1, TET2, YWHAH, KLF1, FHL5, FZD7, USP21, SOX4, ZNF639, YAF2, NEUROD2, MYCN, MYSM1, ADCYAP1, HINFP, CD38, HAX1, GABPB1, HSF1, SALL4, ZIC3, REST, LBH, FOXK1,
NFIB, WAC, SCX, RLF, NR5A2, ATF1, LHX3, SMARCD3, BMP4, SOX8, RAX, TP53INP1, CREB3L2, TFB2M, MAF, NOTCH1, ATMIN, MECOM, AIRE, ZXDA, FEZF1, RPS6KA3, SS18, KLF4, MTF2,
SOX2, TNIP1, NOTCH4, ARID3B, GCG, UTF1, WWOX, EBF2, CTBP2, GCM1, IFNG, HMGA1, HOXD10, STAT5B, TLR3, MAP2K5, EPAS1, ARMCX3, WDR5, MMS19, SUB1, SUPT16H, JAG1, NUCLEOLIN, ITGA6,
SPDEF, MAPK14, NDP, PBX1, HMGB1, TLX1, RGCC, NPAT, SOX7, NRIP1, MEIS3, PKNOX1, NEUROD6, ZNF292, SOX15, BMPR1A, DAB2IP, TFAM, ELF2, NIF3L1, TAF2, DVL2, CREB1, INHBA, ZPR1,
E2F7, RFX3, MSGN1, ACVR1B, SAFB, GLI1, ARNT, CEBPA, CDKN2B, GLI2, TEAD2, HOXA5, TP63, ATXN7, POU3F3, KAT2A, PRDM16, ATAD2, ADIRF, TOPORS, TGFBR1, FHOD1, ELK1, IGF2, BCL9,
KAT2B, BRD4, CEBPZ, BARHL1, PPM1A, TFAP2D, INO80, TNFSF11, CSRP3, IFNB1, NCK1, ARHGEF11, PBX4, CHD8, TFAP2B, WNT10B, SIX1, PHIP, ARID4A, CDH1, PHF5A, DAB2, PTGES2, MOSPD1, IRF1,
ELF1, MED17, ZBTB16, ATF6, NAA15, GLI3, UBA52, NR2C2, TNNI2, JUNB, ABHD14B, MEIS1, LMO4, MED13, NPAS3, POU1F1, MED6, GLMP, GDF6, LHX5, PATZ1, TFEB, NAMPT, HMGN5, EGF,
IFI16, ALX1, LPIN2, NFATC1, NPNT, PLAGL1, FOXD1, VEGFA, CITED2, IGBP1, SIRT7, CARF, TNFSF8, GALR3, NHLH2, NR1H3, IL17A, MZF1, POU2F3, PLCB1, CDK9, GLIS2, HOXA7, MED25, GLIS3,
TBX20, ARRB1, SERTAD3, LYL1, CBFA2T3, MAML3, CTCFL, AGO1, TRAF6, AHRR, HOXA11, HES5, BTG2, MITF, CDK5RAP3, GRHL3, LMO2, POU4F3, AAMDC, HEXB, CSRNP2, SOX10, HDAC1, ANKRD49, MYO6,
HEY2, HOXB9, PPARGC1B, WBP2, SMARCA1, POU2F1, ELK3, BTRC, NCK2, NRF1, MYC, MYOD1, BHLHA15, CEP290, CBFB, FOXJ1, HOXC11, ETV1, MLLT10, HOXD8, GDF7, GSX1, MT3, SALL1, GREM1,
KLF2, AKT1, E2F1, HDAC2, MED16, STAT6, ONECUT2, HMGA2, NKX2-2, SOX11, CDX2, DVL1, FBXW11, PIK3R2, SRC, NR2E3, ZNF326, LILRB1, PHF2, ZEB2, AKIRIN2, KAT5, APP, FOXM1, CREB5,
NRL, PRKDC, DDX3X, ESRRA, TSC2, BMP10, POU4F1, CENPK, PBX2, KMT2D, MET, ELOC, PER1, FEV, FOXP3, TBL1XR1, KMT2E, HMBOX1, HELZ2, PADI2, SP7, KAT6A, RIPK2, ATXN1, PIAS2,
ARHGEF2, PPARA, TCF7L2, VDR, THOC5, OVOL2, RBPJ, NR1D2, TXK, ERCC6, CSF3, KPNA6, TFAP2A, DLL1, SBNO2, DDN, CCNT1, FOXF1, CELA1, OTX2, NEUROG3, PSMD9, NR4A2, SLC11A1, SRY,
ABLIM2, FOS, PAXIP1, BLOC1S2, MAP2K1, AGO2, E2F3, CHD6, SRF, BEX1, RBL1, TAF1, CHUK, DVL3, CDKN1C, NR5A1, THOC1, RUNX2, HNF4A, IL25, XBP1, CREB3, LRP6, CAMK4, BRCA2,
GATA6, COPS5, TBX19, TET3, RBPJL, P2RY1, GATA5, HDGFL1, HAND2, NHLH1, BCAS3, PAX3, NR1I3, MAFB, UBTF, EIF2A, MTA2, MYBL1, BCL9L, CCN1, MEF2D, BARX2, TBX5, MIXL1, TTC5,
EBF1, SNAI1, TLR2, RORA, JAK2, NCOA2, FOXF2, IL17F, SFRP1, TAL1, UBC, CREBBP, NFE2L2, ZIC2, RARG, LDB1, TFAP4, KDM1A, CDH13, ZNF516, GTF2F1, PITX1, PAX5, NEK4, IRF2,
CDK5RAP2, SERTAD2, CAMKK2, RTF1, ILK, ZNF746, TCF7L1, SHH, SENP2, ETV2, FEZF2, RREB1, USP22, VSX2, ZEB1, SP100, PPP3CB, KMT2A, RPRD1B, LGR4, DLX5, PRKD2, SERPINF2, SREBF2, GPER1,
MAD2L2, MED12, ETV4, EBF3, DLX3, GABPB2, ARID1A, SETX, PPP1R15A, MAZ, PAX1, DLX2, SMAD7, HEATR1, CAPN3, AGRN, SMARCC1, NLRC5, SOHLH1, STAT5A, SERTAD1, BLM, HNF1A, ZSCAN21, IRF6,
MED10, STING1, CASK, WNT2, IRF4, NIPBL, LUM, KDM6B, ZNF398, ATAD2B, WNT6, MTOR, ANKAR, MSX1, PYGO1, ISL1, PRKN, CAND2, EHF, CCDC62, EP300, UTP15, PIK3R1, CDK2, HSPA5,
PDGFB, RUVBL2, IL33, CCNT2, POU2F2, MED14, CDK8, LEO1, PPRC1, TWIST1, ABRA, TBR1, WNT4, CDK7, CAND1, THRA, IL2, HAND1, RGMB, THRB, BMP15, CITED1, FSTL3, JAK3, TGFB1I1,
BACH1, TBXT, HNF4G, OSM, TP53BP1, FOXD3, FADD, YBX1, ERBB4, KLF13, RBMXL1, HELT, BMP7, ITGA8, E2F8, GTF2A2, ZKSCAN3, RXRB, NR4A3, MAPK1, PID1, NODAL, SOX5, SCAP, ARID5A,
HAS3, CKAP2, HCFC1, NTF3, OGT, TOP2A, MAP2K3, PLAC8, FLCN, CHEK2, AFAP1L2, AR, MEIS2, CCNC, PCBD1, RNF10, FLI1, IL6, CREB3L4, ZFP90, SMARCD1, PUS1, RHOG, NFIC, FAM170A,
ONECUT1, POMC, ATRX, SIN3A, PROP1, PKD2, GLIS1, DNAJC2, CNOT7, GDF2, TESC, ASXL2, EOMES, PAF1, TARDBP, CAMTA2, ILF2, SMARCA4, MED1, AGTR2, SNW1, SIX6, IFNL1, ZNF423, RPTOR,
NOS1, BMAL2, POU4F2, PIM2, WNT7A, PRDM9, TLR4, FGF1, PITX3, NR1D1, SPIC, RFC1, NFE2L1, GPBP1L1, MYOCD, COL1A1, PHOX2A, TRIM24, MLXIPL, RPS6KA4, FSHB, JADE1, CEBPD, ETS2, HOXB5,
TAF9, AICDA, HEY1, CHEK1, ARF4, CALCOCO1, GRIP1, ZFAT, SLC30A9, NCOA6, LDB2, STK16, PRPF6, ZNF711, CHURC1, DDX41, PPARG, ASH2L, MED30, MED21, USF1, FZD2, EPO, SMAD2, MAVS,
STAT4, SEC14L2, BMP6, PELP1, JUND, BSX, NOG, RTRAF, CNBP, EAF2, TCF12, NFYB, TET1, VGLL2, NUP62, JUN, PDX1, HEYL, TFAP2E, CRTC2, DDX39B, RB1, GATA1, SIRT2, TCF21,
IL4, DEAF1, NPAS4, ZFPM1, MYBL2, NFKB2, MAML1, PAX9, LIF, NKX2-8, ZXDC, NR2F2, ATF7IP, NKX6-1, BCL3, LEF1, NFATC3, HOXA2, ANKRD1, LHX2, SUPT5H, LRP5, CGA, DHX33, CSRNP1,
YEATS4, E2F4, EGR2, RPS6KA1, GATA4, BMP3, NKX2-5, WWTR1, FOXO3, ASXL1, HDAC4, BRD7, TBX6, ATF4, TBP, EPCAM, FOXL2, CIITA, TAF4, SUPT3H, RXRG, RNF4, NFE2, ASH1L, BAZ1B,
ID2, FUBP1, LMO1, FGF10, NEUROG2, SMAD5, ING5, TOX3, RXRA, PLAGL2, RAI1, CREM, BRDT, FOSL1, HES3, NFKBIA, ALYREF, IKBKG, CCNA2, ETS1, HGF, NR6A1, KAT8, F2RL1, UBE3A,
LPIN1, BPTF, HJV, HIF1A, ESR1, SOST, RSF1, PLA2G1B, IRF8, CBFA2T2, FZD4, GALR2, SMAD9, GALR1, TEF, TP73, ERBB2, NFYA, ETV5, ESRRB, SPEN, FOXN4, CXCL10, GSK3A, SOX18,
WNT11, NAA16, TBK1, MNAT1, RNF187, PICALM, CRLF3, PTF1A, CRIPTO, EAPP, IFT74, SIX3, FOXO1, CAMK1, TFDP1, NKX3-1, S1PR1, HYAL2, SOX17, TCEA2, ARNT2, ENY2, BARHL2, KLF15, LMX1B,
INSIG2, ING1, IL1B, KLF5, TNF, BCL2L12, HNRNPAB, MAPRE3, MAPK3, RNF111, ZC3H8, RFX6

Gene list: positive regulation of nucleic acid-templated transcription
Any process that activates or increases the frequency, rate or extent of nucleic acid-templated transcription. (Gene Ontology, GO_1903508)
Link: http://amigo.geneontology.org/amigo/term/GO:1903508
